Gene set: Medullary Carcinoma With Lymphoid Stroma Of Breast
Species: Homo sapiens
Database: Harmonizome dataset DisGeNET Gene-Disease Associations
Link: https://www.disgenet.org/browser/0/1/0/C2211694
Set type: disease
Association: gene-disease associations curated from genetic association studies
Measurement: genetic association by data aggregation from genome-wide association and other genetic association studies

Genes (10):
ACTB, ANTXR1, BCL2L14, BRCA1, ERBB2, ESR1, KRT5, OTUD4, SCGB3A1, TP53
